Organism: Rattus norvegicus
Source: TISSUES (Jensen lab), knowledge channel; confidence from 1 to 5
Aspect: BrendaTissueOBO

Genes annotated directly (2):
- Runx2 (RUNX family transcription factor 2): confidence 4, UniProtKB-RC
- Plaur (plasminogen activator, urokinase receptor): confidence 4, UniProtKB-RC

Term: osteoblast
A cell from which bone develops; a bone-forming cell.
Identifier: BTO:0001593
Parent terms: is a osteogenic cell; part of bone
